Gene list: GOBP_POSITIVE_REGULATION_OF_PROTEIN_SERINE_THREONINE_KINASE_ACTIVITY
Species: Mus musculus
Database: MSigDB 2026.2.Mm, GO biological process
Description: positive regulation of protein serine/threonine kinase activity
Exact source: GO:0071902

Members (104):
Tirap Pdgfrb Map2k2 Map3k4 Fzd8 Zeb2 Agt Flt1 Map3k11 Sash1 Pdcd10 Akap13 Pik3r6 Tnf Kitl Pdgfb Csk Map2k6 Ip6k2 Il1rn Rhoa P2rx7 Tead1 Ltf Ezh2
Map3k7 Htr2a Prkcd Ilk Ager Fgd4 Pik3cg Syap1 Psen1 Fcer1a Traf2 Ror2 Gpr39 Ccny Taok3 Kit Iqgap1 Fgd2 Magi3 Ptk2b Ptprc Map2k1 Arhgef5 Irgm1 Irgm2
Map3k10 Psmd10 Fzd4 Il1b Cib1 Cemip Fzd5 Cripto Mst1r Gab1 Igtp Kras Tlr6 Map3k1 C1qtnf9 Rasgrp1 Cdc6 Vangl2 Stil Spatc1l Fgfr1 Erbb2 Sirt1 Cdkn1b Tab1
Wnt5a Ighe Src Pik3r5 Mapk8ip3 Higd1a Adcy10 Fgf1 Ajuba Ceacam1 Syk Hsp90ab1 Spdye4a Pim1 Fgf2 Tpd52l1 Map4k2 Hmga2 Cdk5rap1 Rapgef2 Axin1 Map3k5 Spdya Maged1 Nox4
Nek10 Etaa1 Fgf18 Tiam1
